Organism: Homo sapiens
Source: Harmonizome dataset CTD Gene-Chemical Interactions
Set type: chemical
Association: gene-chemical associations by manual literature curation
Measurement: association by literature curation

Genes (21):
- NR1I3 (nuclear receptor subfamily 1 group I member 3)
- IL2 (interleukin 2)
- IFNG (interferon gamma)
- PON1 (paraoxonase 1)
- APEX1 (apurinic/apyrimidinic endodeoxyribonuclease 1)
- F2 (coagulation factor II, thrombin)
- ERCC1 (ERCC excision repair 1, endonuclease non-catalytic subunit)
- IL4 (interleukin 4)
- IL6 (interleukin 6)
- ERCC4 (ERCC excision repair 4, endonuclease catalytic subunit)
- TNF (tumor necrosis factor)
- CYP1B1 (cytochrome P450 family 1 subfamily B member 1)
- IL10 (interleukin 10)
- OGG1 (8-oxoguanine DNA glycosylase)
- APOB (apolipoprotein B)
- AHSG (alpha 2-HS glycoprotein)
- PPBP (pro-platelet basic protein)
- PLG (plasminogen)
- GSTM1 (glutathione S-transferase mu 1)
- LTA (lymphotoxin alpha)
- HBB (hemoglobin subunit beta)

Gene list: Environmental Pollutants
Link: http://ctdbase.org/detail.go?type=chem&acc=D004785
